LITAF
Homo sapiens, Enrichr library BioPlex 2017

Set type: proteins that physically interact with the named protein or belong to its complex
Resource: http://bioplex.hms.harvard.edu/

Genes (25):
CARS1, UBB, REEP5, PTPRD, TTC33, HECW2, PUM1, SDCBP, NEDD4, LRP10, BMPR1A, APOB, HPCAL4, NEDD4L, R3HDM1, FGFR1, ZFTRAF1, FGFR2, ARL8A, RNF149, ACOX1, BCS1L, RASSF3, PUM2, CD320
